Set: MP_INCREASED_TRABECULAR_BONE_MASS
Species: Mus musculus
Database: MSigDB 2026.2.Mm, Mammalian Phenotype Ontology
Description: greater total amount of trabecular bone tissue contained in the skeleton
Exact source: MP:0010872

Members (27):
Lgals3, Siglec15, Ltbp3, Ctsk, Src, Sfrp4, Dcstamp, Npffr2, Thra, Tob1, Csf1, Tyrobp, Gab2, Tcirg1, Sost, Tm4sf19, Zfp467, Gsk3b, Smurf1, Mmp13, Plekhm1, Spon1, Rin3, Pcdh7, Pparg,
Fndc5, Plxna1
